NAADP-sensitive calcium-release channel activity
Mus musculus, Gene Ontology annotations

Enables the transmembrane transfer of a calcium ion by a channel that opens when nicotinic acid adenine dinucleotide phosphate (NAADP) has been bound by the channel complex or one of its constituent parts.

Identifier: GO:0072345
Parent terms: is a intracellularly gated calcium channel activity
Aspect: molecular function
Evidence codes: IBA biological aspect of ancestor; IDA direct assay; IEA electronic annotation; IMP mutant phenotype; ISO sequence orthology; ISS sequence or structural similarity

Genes annotated directly (5):
- Mcoln1 (mucolipin 1): enables, IBA; ISO
- Mcoln2 (mucolipin 2): enables, IBA
- Mcoln3 (mucolipin 3): enables, IBA
- Tpcn2 (two pore segment channel 2): enables, IDA PMID:19557428; IMP PMID:20495006; IMP PMID:25144390; IEA; 1 more
- Tpcn1 (two pore channel 1): enables, ISS; ISO

Shown not to apply (1):
- Tpcn1 : enables, IDA PMID:24776928
